# retinoic acid receptor signaling pathway (GO:0048384)

Organism: Homo sapiens
Source: miEAA, GO Annotations indirect mature

microRNAs (356):
hsa-let-7b-5p, hsa-let-7c-5p, hsa-miR-1-3p, hsa-miR-101-3p, hsa-miR-106a-5p, hsa-miR-10b-5p, hsa-miR-1180-3p, hsa-miR-1180-5p, hsa-miR-1208, hsa-miR-1226-3p, hsa-miR-1233-5p, hsa-miR-1236-3p, hsa-miR-1237-5p, hsa-miR-1238-5p, hsa-miR-124-3p, hsa-miR-1249-5p, hsa-miR-125a-5p, hsa-miR-1263, hsa-miR-1273h-5p, hsa-miR-128-3p, hsa-miR-129-5p, hsa-miR-1295b-5p, hsa-miR-1304-3p, hsa-miR-130a-3p, hsa-miR-130b-3p,
hsa-miR-1321, hsa-miR-135b-3p, hsa-miR-138-5p, hsa-miR-140-3p, hsa-miR-141-5p, hsa-miR-142-5p, hsa-miR-143-5p, hsa-miR-146a-3p, hsa-miR-146a-5p, hsa-miR-146b-5p, hsa-miR-149-3p, hsa-miR-1537-5p, hsa-miR-1538, hsa-miR-155-5p, hsa-miR-15a-5p, hsa-miR-15b-3p, hsa-miR-15b-5p, hsa-miR-16-2-3p, hsa-miR-16-5p, hsa-miR-182-5p, hsa-miR-185-3p, hsa-miR-185-5p, hsa-miR-18a-5p, hsa-miR-1912-3p, hsa-miR-192-5p,
hsa-miR-193a-3p, hsa-miR-193b-3p, hsa-miR-194-3p, hsa-miR-195-5p, hsa-miR-197-3p, hsa-miR-1976, hsa-miR-200a-3p, hsa-miR-203a-5p, hsa-miR-204-5p, hsa-miR-20a-5p, hsa-miR-20b-5p, hsa-miR-2115-5p, hsa-miR-215-5p, hsa-miR-218-5p, hsa-miR-2276-5p, hsa-miR-23a-3p, hsa-miR-23b-3p, hsa-miR-2681-5p, hsa-miR-26a-5p, hsa-miR-26b-5p, hsa-miR-27a-3p, hsa-miR-27b-3p, hsa-miR-28-5p, hsa-miR-296-3p, hsa-miR-298,
hsa-miR-301a-3p, hsa-miR-301a-5p, hsa-miR-301b-3p, hsa-miR-301b-5p, hsa-miR-30b-3p, hsa-miR-30c-5p, hsa-miR-3121-3p, hsa-miR-3123, hsa-miR-3127-3p, hsa-miR-3139, hsa-miR-3152-5p, hsa-miR-3158-5p, hsa-miR-3161, hsa-miR-3170, hsa-miR-3173-3p, hsa-miR-3174, hsa-miR-3180, hsa-miR-3180-3p, hsa-miR-3180-5p, hsa-miR-3191-5p, hsa-miR-3196, hsa-miR-320a-3p, hsa-miR-320b, hsa-miR-320c, hsa-miR-320d,
hsa-miR-320e, hsa-miR-324-3p, hsa-miR-324-5p, hsa-miR-328-5p, hsa-miR-330-3p, hsa-miR-335-5p, hsa-miR-339-5p, hsa-miR-33a-3p, hsa-miR-346, hsa-miR-34c-5p, hsa-miR-3616-5p, hsa-miR-3622a-3p, hsa-miR-3622b-3p, hsa-miR-3659, hsa-miR-3663-5p, hsa-miR-3666, hsa-miR-3688-5p, hsa-miR-3689a-3p, hsa-miR-3689a-5p, hsa-miR-3689b-3p, hsa-miR-3689b-5p, hsa-miR-3689c, hsa-miR-3689d, hsa-miR-3689e, hsa-miR-3689f,
hsa-miR-3692-3p, hsa-miR-3714, hsa-miR-374a-5p, hsa-miR-375-3p, hsa-miR-378a-5p, hsa-miR-3919, hsa-miR-3921, hsa-miR-3925-3p, hsa-miR-3926, hsa-miR-3940-3p, hsa-miR-3960, hsa-miR-412-3p, hsa-miR-423-3p, hsa-miR-424-5p, hsa-miR-425-5p, hsa-miR-4258, hsa-miR-4264, hsa-miR-4270, hsa-miR-4271, hsa-miR-4278, hsa-miR-4295, hsa-miR-4307, hsa-miR-4318, hsa-miR-4418, hsa-miR-4429,
hsa-miR-4436b-5p, hsa-miR-4441, hsa-miR-4467, hsa-miR-4473, hsa-miR-4487, hsa-miR-4488, hsa-miR-4510, hsa-miR-452-5p, hsa-miR-4524b-3p, hsa-miR-4528, hsa-miR-454-3p, hsa-miR-4633-3p, hsa-miR-4653-5p, hsa-miR-4658, hsa-miR-4667-3p, hsa-miR-4671-3p, hsa-miR-4675, hsa-miR-4677-3p, hsa-miR-4679, hsa-miR-4691-5p, hsa-miR-4697-5p, hsa-miR-4707-3p, hsa-miR-4716-3p, hsa-miR-4722-3p, hsa-miR-4723-5p,
hsa-miR-4724-3p, hsa-miR-4725-3p, hsa-miR-4728-5p, hsa-miR-4731-5p, hsa-miR-4733-3p, hsa-miR-4734, hsa-miR-4739, hsa-miR-4741, hsa-miR-4745-3p, hsa-miR-4747-5p, hsa-miR-4750-3p, hsa-miR-4753-3p, hsa-miR-4753-5p, hsa-miR-4756-5p, hsa-miR-4758-5p, hsa-miR-4766-5p, hsa-miR-4769-3p, hsa-miR-4778-5p, hsa-miR-4793-5p, hsa-miR-4795-5p, hsa-miR-4797-3p, hsa-miR-484, hsa-miR-486-3p, hsa-miR-488-5p, hsa-miR-497-5p,
hsa-miR-5002-3p, hsa-miR-5002-5p, hsa-miR-5004-5p, hsa-miR-509-3-5p, hsa-miR-509-5p, hsa-miR-515-5p, hsa-miR-5193, hsa-miR-5196-3p, hsa-miR-5196-5p, hsa-miR-519e-5p, hsa-miR-520a-5p, hsa-miR-525-5p, hsa-miR-545-5p, hsa-miR-548a-5p, hsa-miR-548ab, hsa-miR-548ad-5p, hsa-miR-548ae-3p, hsa-miR-548ae-5p, hsa-miR-548ah-3p, hsa-miR-548aj-3p, hsa-miR-548ak, hsa-miR-548am-3p, hsa-miR-548am-5p, hsa-miR-548ap-5p, hsa-miR-548aq-3p,
hsa-miR-548aq-5p, hsa-miR-548ar-5p, hsa-miR-548as-5p, hsa-miR-548au-5p, hsa-miR-548av-5p, hsa-miR-548ay-5p, hsa-miR-548b-5p, hsa-miR-548bb-5p, hsa-miR-548c-3p, hsa-miR-548c-5p, hsa-miR-548d-5p, hsa-miR-548h-5p, hsa-miR-548i, hsa-miR-548j-3p, hsa-miR-548j-5p, hsa-miR-548k, hsa-miR-548l, hsa-miR-548o-5p, hsa-miR-548w, hsa-miR-548x-3p, hsa-miR-548y, hsa-miR-5571-5p, hsa-miR-5572, hsa-miR-559, hsa-miR-5590-3p,
hsa-miR-5698, hsa-miR-573, hsa-miR-574-3p, hsa-miR-574-5p, hsa-miR-578, hsa-miR-596, hsa-miR-605-3p, hsa-miR-605-5p, hsa-miR-6077, hsa-miR-6083, hsa-miR-6127, hsa-miR-6129, hsa-miR-6130, hsa-miR-6133, hsa-miR-615-3p, hsa-miR-615-5p, hsa-miR-645, hsa-miR-6499-3p, hsa-miR-6500-5p, hsa-miR-6509-3p, hsa-miR-6511a-3p, hsa-miR-6511b-3p, hsa-miR-6515-3p, hsa-miR-652-3p, hsa-miR-654-3p,
hsa-miR-660-3p, hsa-miR-6727-3p, hsa-miR-6732-5p, hsa-miR-6737-5p, hsa-miR-6740-3p, hsa-miR-6747-3p, hsa-miR-6749-3p, hsa-miR-6754-3p, hsa-miR-6754-5p, hsa-miR-6756-3p, hsa-miR-6760-3p, hsa-miR-6764-3p, hsa-miR-6769a-3p, hsa-miR-6778-5p, hsa-miR-6779-5p, hsa-miR-6780a-5p, hsa-miR-6780b-5p, hsa-miR-6782-3p, hsa-miR-6783-5p, hsa-miR-6785-5p, hsa-miR-6790-5p, hsa-miR-6792-3p, hsa-miR-6792-5p, hsa-miR-6794-3p, hsa-miR-6794-5p,
hsa-miR-6795-3p, hsa-miR-6797-5p, hsa-miR-6799-5p, hsa-miR-6805-5p, hsa-miR-6808-5p, hsa-miR-6809-3p, hsa-miR-6812-5p, hsa-miR-6816-5p, hsa-miR-6817-5p, hsa-miR-6819-5p, hsa-miR-6824-3p, hsa-miR-6825-5p, hsa-miR-6826-3p, hsa-miR-6836-3p, hsa-miR-6838-5p, hsa-miR-6846-5p, hsa-miR-6848-5p, hsa-miR-6851-5p, hsa-miR-6855-5p, hsa-miR-6867-5p, hsa-miR-6869-5p, hsa-miR-6870-3p, hsa-miR-6870-5p, hsa-miR-6874-5p, hsa-miR-6883-5p,
hsa-miR-6885-5p, hsa-miR-6887-3p, hsa-miR-6891-5p, hsa-miR-6893-5p, hsa-miR-708-5p, hsa-miR-7106-5p, hsa-miR-7111-5p, hsa-miR-7112-5p, hsa-miR-7114-3p, hsa-miR-7152-3p, hsa-miR-7154-3p, hsa-miR-744-5p, hsa-miR-765, hsa-miR-766-3p, hsa-miR-769-5p, hsa-miR-7702, hsa-miR-7854-3p, hsa-miR-7974, hsa-miR-8054, hsa-miR-8055, hsa-miR-8072, hsa-miR-8081, hsa-miR-877-5p, hsa-miR-891a-3p, hsa-miR-9-3p,
hsa-miR-92a-1-5p, hsa-miR-92a-3p, hsa-miR-92b-3p, hsa-miR-935, hsa-miR-940, hsa-miR-96-5p
